Organism: Mus musculus
Source: Enrichr library MGI Mammalian Phenotype Level 4 2024
Set type: genes associated with a phenotype
Resource: http://www.informatics.jax.org/

Genes (65):
Vangl2, Nfia, Robo1, Marcks, Napa, Klf7, Arfgef1, Csf1r, Arx, Slc33a1, Hesx1, Rab18, Hspa5, Clcn2, Tcf4, Dhcr7, Msi1, Sox3, Ireb2, Filip1, Cntnap2, Shtn1, Gatad2b, Mbp, Tubb3,
Chd7, Emx1, Tert, Canx, Zdhhc13, Carm1, Galc, Cd81, Lynx1, Mid1, Nrp1, Nfib, Nos2, Vax1, Bmi1, Dclk1, Slc12a6, Hsf1, Efnb1, Mapk8ip3, Trappc9, Nfix, Srrm4, Tmem67, Itsn1,
Zfp423, Tsku, Spock3, Fgfr2, Map1b, Ube3b, Abi2, Slc17a5, Marchf7, Dscam, Slc1a4, Pfdn1, Nr2f1, Npas3, Pah

Gene list: Abnormal Corpus Callosum Morphology MP:0000780
